YRDC
Homo sapiens, miEAA, miRTarBase mature

microRNAs (62):
hsa-miR-103a-3p, hsa-miR-105-5p, hsa-miR-107, hsa-miR-1263, hsa-miR-141-3p, hsa-miR-150-3p, hsa-miR-15a-5p, hsa-miR-15b-5p, hsa-miR-16-5p, hsa-miR-186-5p, hsa-miR-195-5p, hsa-miR-200a-3p, hsa-miR-24-3p, hsa-miR-302b-5p, hsa-miR-302c-5p, hsa-miR-302d-5p, hsa-miR-30a-5p, hsa-miR-3133, hsa-miR-3136-3p, hsa-miR-3156-3p, hsa-miR-3166, hsa-miR-320a-3p, hsa-miR-3614-5p, hsa-miR-365a-3p, hsa-miR-365b-3p,
hsa-miR-3671, hsa-miR-3677-5p, hsa-miR-424-5p, hsa-miR-425-5p, hsa-miR-4257, hsa-miR-4284, hsa-miR-4301, hsa-miR-4307, hsa-miR-4310, hsa-miR-4524a-5p, hsa-miR-4524b-5p, hsa-miR-455-3p, hsa-miR-4643, hsa-miR-466, hsa-miR-4747-3p, hsa-miR-4789-3p, hsa-miR-484, hsa-miR-497-5p, hsa-miR-503-5p, hsa-miR-520d-5p, hsa-miR-524-5p, hsa-miR-548u, hsa-miR-607, hsa-miR-6077, hsa-miR-633,
hsa-miR-6504-3p, hsa-miR-6735-3p, hsa-miR-6811-3p, hsa-miR-6838-5p, hsa-miR-6847-5p, hsa-miR-6873-5p, hsa-miR-7155-3p, hsa-miR-7157-5p, hsa-miR-7161-5p, hsa-miR-7853-5p, hsa-miR-944, hsa-miR-9500
